establishment of protein localization to juxtaparanode region of axon
Mus musculus, Gene Ontology annotations

The directed movement of a protein to the juxtaparanode region of an axon.

Identifier: GO:0071206
Synonyms: establishment of protein localisation to juxtaparanode region of axon
Parent terms: is a establishment of protein localization
Aspect: biological process
Evidence codes: IDA direct assay

Genes annotated directly (1):
- Cntn2 (contactin 2): involved in, IDA PMID:12975355
